RUNX1
Homo sapiens, miEAA, miRTarBase mature

microRNAs (64):
- hsa-miR-101-3p
- hsa-miR-106a-5p
- hsa-miR-1179
- hsa-miR-1266-3p
- hsa-miR-128-3p
- hsa-miR-1285-3p
- hsa-miR-141-5p
- hsa-miR-144-5p
- hsa-miR-1470
- hsa-miR-17-5p
- hsa-miR-181a-5p
- hsa-miR-18a-5p
- hsa-miR-20a-5p
- hsa-miR-2115-3p
- hsa-miR-215-5p
- hsa-miR-216a-3p
- hsa-miR-221-3p
- hsa-miR-27a-3p
- hsa-miR-27b-3p
- hsa-miR-3160-5p
- hsa-miR-3180-5p
- hsa-miR-3183
- hsa-miR-3187-5p
- hsa-miR-335-3p
- hsa-miR-3681-3p
- hsa-miR-377-3p
- hsa-miR-378a-3p
- hsa-miR-3960
- hsa-miR-423-5p
- hsa-miR-4292
- hsa-miR-4308
- hsa-miR-4310
- hsa-miR-4446-5p
- hsa-miR-4467
- hsa-miR-4497
- hsa-miR-4530
- hsa-miR-4639-5p
- hsa-miR-4667-3p
- hsa-miR-4723-3p
- hsa-miR-4755-5p
- hsa-miR-4762-5p
- hsa-miR-4789-3p
- hsa-miR-5006-3p
- hsa-miR-513a-5p
- hsa-miR-5189-5p
- hsa-miR-551b-5p
- hsa-miR-605-5p
- hsa-miR-612
- hsa-miR-642a-5p
- hsa-miR-6721-5p
- hsa-miR-675-5p
- hsa-miR-6769b-3p
- hsa-miR-6791-5p
- hsa-miR-6853-5p
- hsa-miR-6860
- hsa-miR-6885-3p
- hsa-miR-7111-3p
- hsa-miR-7152-5p
- hsa-miR-7157-5p
- hsa-miR-8072
- hsa-miR-8485
- hsa-miR-9-5p
- hsa-miR-922
- hsa-miR-939-3p
